microRNA set: chr14 759895 769198
Species: Gallus gallus
Database: miEAA, miRBase Cluster precursor

microRNAs (4):
- gga-mir-193b
- gga-mir-6686
- gga-mir-365b
- gga-mir-365-1
